Disease: Metabolism, Inborn Errors
Species: Homo sapiens
Database: Comparative Toxicogenomics Database
Identifier: MESH:D008661

Marker or mechanism genes (17):
- ABCD4 (ATP binding cassette subfamily D member 4): PMID 22922874
- ADAMTSL2 (ADAMTS like 2): PMID 18677313
- AGXT2 (alanine--glyoxylate aminotransferase 2): PMID 21572414
- CES1 (carboxylesterase 1): PMID 18485328
- DHFR (dihydrofolate reductase): PMID 21310276, 21310277
- DIO1 (iodothyronine deiodinase 1): PMID 17105838
- ITPA (inosine triphosphatase): PMID 12384777, 20547162
- LDHB (lactate dehydrogenase B): PMID 2334429
- LEPR (leptin receptor): PMID 17229951
- MMUT (methylmalonyl-CoA mutase): PMID 19427250
- MYO5B (myosin VB): PMID 18724368
- PLA2G4A (phospholipase A2 group IVA): PMID 18451993
- PLA2G7 (phospholipase A2 group VII): PMID 8675689
- SELENBP1 (selenium binding protein 1): PMID 29255262
- SERPINA7 (serpin family A member 7): PMID 2155256
- SLC2A1 (solute carrier family 2 member 1): PMID 23452774
- TPI1 (triosephosphate isomerase 1): PMID 2876430, 8503454
